# H3K27me3 fibroblast of lung hg19 (part 1 of 2)

Organism: Homo sapiens
Source: Enrichr library ENCODE Histone Modifications 2015
Set type: genes marked by a histone modification in a cell type, from ChIP-seq
Resource: http://genome.ucsc.edu/ENCODE/downloads.html

Genes (3052):
A2ML1, A4GALT, A4GNT, AADACL4, ABCA17P, ABCA3, ABCB4, ABCC13, ABCC8, ABCG4, ABHD12B, ABLIM2, ABTB3, ACADL, ACAP1, ACCSL, ACE, ACHE, ACKR3, ACOT11, ACOT4, ACOXL, ACP5, ACP7, ACR,
ACSF3, ACSL6, ACTA1, ACTN2, ACTN3, ACVR1C, ADAD1, ADAM11, ADAM22, ADAM23, ADAM5, ADAM8, ADAMTS10, ADAMTS16, ADAMTS17, ADAMTS18, ADAMTS19, ADAMTS20, ADAMTS7, ADAMTS8, ADAMTS9, ADAMTS9-AS2, ADAMTSL2, ADAMTSL3, ADAP1,
ADAP2, ADARB1, ADCY1, ADCY2, ADCY4, ADCY8, ADCYAP1, ADCYAP1R1, ADD2, ADGRA1, ADGRB1, ADGRB3, ADGRD1, ADGRD2, ADGRG2, ADGRG7, ADGRV1, ADIPOQ, ADM2, ADORA2A, ADORA2A-AS1, ADRA1A, ADRA2A, ADRA2C, ADRB1,
ADRB3, ADSS1, AFAP1L2, AFDN, AFDN-DT, AFM, AGAP2, AGO1, AGTR1, AHNAK2, AHSP, AIF1L, AIFM3, AIM2, AJM1, AK4, AKAIN1, ALDH1A2, ALDH1A3, ALDH1L1, ALDH3A1, ALDH5A1, ALG1L2, ALK, ALKAL1,
ALKAL2, ALMS1P1, ALOX15, ALOX15P1, ALOX5, ALPK3, ALX1, ALX3, ALX4, AMER2, AMER3, AMHR2, AMN, ANK3, ANKK1, ANKRD18A, ANKRD18B, ANKRD18DP, ANKRD19P, ANKRD20A8P, ANKRD29, ANKRD30BL, ANKRD34B, ANKRD34C, ANKRD35,
ANKRD36BP2, ANKRD40CL, ANKRD55, ANKRD6, ANKRD63, ANKS4B, ANO1, ANO2, ANO3, ANO9, ANOS1, AOC1, AOX2P, AP1G2, AP1M2, AP1S1, APC2, APCDD1, APLP1, APOE, APOL3, AQP10, AQP3, AQP8, AQP9,
ARFGEF3, ARHGAP26, ARHGAP27, ARHGAP40, ARHGAP8, ARHGDIG, ARHGEF15, ARHGEF16, ARHGEF3, ARHGEF7, ARID3C, ARK2C, ARL5C, ARMC3, ARMC7, ARMH4, ARMS2, ARNT2, ARVCF, ARX, ASB13, ASB14, ASCL1, ASCL2, ASCL4,
ASIC1, ASIC2, ASIC4, ASPG, ASPNAT, ASRGL1, ASTN1, ASTN2, ASXL3, ASZ1, ATAD3C, ATCAY, ATG9B, ATOH1, ATOH7, ATP12A, ATP13A2, ATP1A1, ATP1A2, ATP1A3, ATP1B2, ATP2A3, ATP2B2, ATP2B3, ATP2C1,
ATP2C2, ATP4B, ATP6V1C2, ATP7B, ATP8A2, AVP, AVPR1A, AVPR1B, AWAT1, AXIN2, B3GALT5-AS1, B3GAT1, B3GAT2, B3GNT3, B3GNT4, B3GNT5, B3GNT6, B3GNT7, B4GALNT2, B4GALNT4, B4GALT6, BAALC, BAALC-AS2, BAIAP3, BANF2,
BANK1, BARHL1, BARHL2, BARX1, BARX2, BATF3, BBOX1, BCAN, BCL11B, BCL2, BCL2L11, BCL2L14, BDH1, BEAN1, BEGAIN, BEND4, BEND5, BEST2, BEX2, BHLHE22, BHLHE23, BHMT, BICDL1, BICDL2, BIK,
BMP2, BMP3, BMP4, BMP8A, BMP8B, BMPR1B, BNC1, BNIP5, BOLL, BPIFA1, BRINP1, BRINP2, BSN, BSPRY, BSX, BTC, BTN1A1, C11orf87, C11orf96, C12orf42, C14orf39, C16orf89, C19orf38, C1orf115, C1orf116,
C1orf87, C1QL1, C1QL3, C1QL4, C1QTNF4, C20orf202, C22orf31, C2CD4A, C2CD4B, C2CD4C, C2orf66, C3, C3orf36, C3orf52, C3orf80, C5orf52, C6orf141, C7orf25, C7orf57, C8orf34, C9orf152, CA13, CA14, CA2, CA3,
CA4, CA7, CA8, CA9, CABLES1, CABP1, CABP4, CABP7, CACNA1A, CACNA1B, CACNA1D, CACNA1E, CACNA1G, CACNA1H, CACNA2D2, CACNA2D3, CACNB2, CACNB4, CACNG2, CADM3, CADM4, CADPS, CALB1, CALCA, CALCB,
CALCR, CALML5, CALY, CAMK1D, CAMK2N1, CAMK2N2, CAMKV, CAMP, CAMSAP3, CAPSL, CARD14, CARMIL1, CARMIL2, CARMIL3, CARNS1, CASKIN1, CASR, CATSPERZ, CBLN2, CBS, CCDC102A, CCDC110, CCDC140, CCDC177, CCDC178,
CCDC180, CCDC183, CCDC185, CCDC186, CCDC3, CCDC39, CCDC73, CCDC85A, CCDC88C, CCK, CCKAR, CCKBR, CCL11, CCL18, CCL22, CCNA1, CCND2, CCND3, CCNI2, CCNJL, CCNO, CCNP, CCR4, CCR8, CCR9,
CCSER1, CD177, CD1D, CD200, CD22, CD24, CD34, CD38, CD3E, CD3G, CD69, CD7, CD70, CD72, CD79A, CD80, CD8A, CD8B, CDC27, CDC42EP5, CDC50B, CDH1, CDH15, CDH16, CDH20,
CDH22, CDH23, CDH3, CDH6, CDHR1, CDHR3, CDK18, CDO1, CDRT4, CDS1, CDX2, CDX4, CEACAM6, CELA3B, CELF3, CELF4, CELSR1, CELSR2, CELSR3, CEP170B, CERS1, CERS4, CES1, CES1P1, CFAP144P1,
CFAP210, CFAP276, CFAP58, CFAP73, CFAP74, CFAP90, CFAP91, CFAP96, CFI, CFTR, CGB7, CGN, CGNL1, CGREF1, CHAD, CHAT, CHD5, CHDH, CHL1, CHMP4C, CHMP7, CHN2, CHP2, CHRDL1, CHRDL2,
CHRNA3, CHRNA5, CHRNA7, CHRNB2, CHRNB4, CHST1, CHST13, CHST6, CHST8, CHSY3, CIB2, CIB3, CIDEA, CILP, CILP2, CIMIP2C, CIROZ, CITED1, CIZ1, CKB, CKM, CLC, CLDN19, CLDN3, CLDN5,
CLDN7, CLDN9, CLEC1A, CLEC4G, CLEC4GP1, CLECL1, CLK3, CLPS, CLPSL1, CLPSL2, CLRN2, CLSTN2, CLSTN3, CLUL1, CLVS2, CMKLR1, CMKLR2, CMPK2, CMTM4, CMTM5, CMTM8, CNBD2, CNDP1, CNFN, CNGA3,
CNIH3, CNKSR2, CNMD, CNNM1, CNPY1, CNR1, CNTFR, CNTN1, CNTN2, CNTN4, CNTN5, COBL, COBLL1, COCH, COL14A1, COL15A1, COL19A1, COL21A1, COL23A1, COL25A1, COL26A1, COL2A1, COL4A3, COL4A4, COL5A3,
COL6A5, COL6A6, COL9A2, COL9A3, COLCA1, COLEC12, COMP, CORO2A, COX4I2, COX6A2, COX6B2, COX6C, COXFA4L2, CPA2, CPA3, CPAMD8, CPE, CPLX1, CPLX2, CPLX3, CPNE4, CPNE5, CPNE6, CPVL, CPXM1,
CPZ, CR1, CR2, CRABP1, CRACDL, CRB3, CRCT1, CREB3L3, CREG2, CRH, CRHBP, CRIP1, CRLF1, CRMA, CRMP1, CRNDE, CROCC, CRTAC1, CRX, CRYAB, CRYGD, CRYGN, CSF3R, CSGALNACT1, CSMD1,
CSMD3, CSPG5, CSRP3, CST6, CST9, CTNNA3, CTNND2, CTPS2, CTSH, CTSL3P, CTSV, CTXN2, CTXN3, CUX2, CWH43, CX3CL1, CXCL1, CXCL16, CXCL17, CXCL9, CXCR1, CXCR2, CXCR4, CYFIP2, CYGB,
CYP17A1, CYP1A1, CYP1B1, CYP24A1, CYP26A1, CYP26C1, CYP27B1, CYP2A6, CYP2B7P, CYP2E1, CYP2F1, CYP2G1P, CYP2J2, CYP39A1, CYP3A7, CYP4F22, CYRIA, CYS1, CYYR1, DAAM2, DAB1, DACH1, DACH2, DAPK1, DAPK2,
DBNDD1, DBX1, DBX2, DCC, DCHS2, DCLK1, DCLK3, DCST1, DCST2, DDX25, DEFB123, DEFB135, DEGS2, DEUP1, DGAT2, DGCR5, DGKG, DGKI, DGKK, DGKZ, DHDH, DHH, DIO3, DIPK1C, DIRAS1,
DIRAS2, DISP2, DISP3, DKFZP434J0226, DKK2, DKK4, DLG3, DLGAP1, DLK1, DLK2, DLL3, DLL4, DLX1, DLX3, DLX5, DMBT1, DMRT1, DMRT2, DMRT3, DMRTA2, DNAAF6, DNAH10, DNAH11, DNAH2, DNAH6,
DNAI2, DNAJC22, DNAJC5G, DNAJC6, DNASE1L2, DNASE1L3, DNER, DNM3, DOC2A, DOC2B, DOC2GP, DOCK3, DOCK8, DOCK8-AS1, DOCK9, DOK5, DOK6, DOK7, DPY19L2P4, DPYS, DPYSL2, DPYSL4, DRAXIN, DRC11, DRC12,
DRC2, DRC5, DRD2, DRD4, DRGX, DSC3, DSCAML1, DSG2, DSP, DTNA, DUOX1, DUOX2, DUOXA1, DUOXA2, DUSP15, DUSP26, DUSP4, DUSP9, DYDC1, DYDC2, DYNC1I1, DYRK4, DYSF, EBF2, EBF3,
EBF4, EBI3, ECEL1, ECEL1P2, ECRG4, EDA, EDARADD, EDIL3, EEF1A2, EEF1DP3, EFCC1, EFHB, EFNA2, EFNA3, EFNA5, EFNB3, EGFEM1P, EGFL6, EGFL7, EGFLAM, EGLN3, EGOT, EGR2, EGR4, EIF4E1B,
EIF4E3, ELANE, ELAPOR1, ELAVL2, ELAVL3, ELMO1, ELMOD1, ELN, ELOVL2, ELOVL3, ELOVL4, ELOVL7, ELSPBP1, EMBP1, EMILIN3, EML6, EMX1, EMX2, EMX2OS, EN2, ENDOV, ENO4, ENPP3, ENPP4, ENPP5,
ENTHD1, ENTPD2, ENTPD3, ENTPD8, ENTREP1, ENTREP2, EOMES, EPB41, EPB41L1, EPB41L4A, EPB41L4A-DT, EPCAM, EPHA10, EPHA3, EPHA4, EPHA5, EPHA6, EPHA7, EPHA8, EPHB1, EPHB3, EPHB6, EPHX3, EPN3, EPO,
EPPIN, EPPIN-WFDC6, EPPK1, EPS8L1, EPX, ERBB3, ERBB4, ERC2, ERICH1, ERICH3, ERN2, ERO1B, ERVMER34-1, ESAM, ESPN, ESRG, ESRP1, ESRRG, ESX1, ESYT3, ETNPPL, EXOC3L2, EXPH5, F11R, F13A1,
F5, F8, FA2H, FAAH, FABP12, FABP7, FADS6, FAM117A, FAM120A2P, FAM131B, FAM149A, FAM153CP, FAM163A, FAM167A, FAM167A-AS1, FAM169A, FAM169BP, FAM170B, FAM171A1, FAM178B, FAM181B, FAM184B, FAM201A, FAM20A, FAM215A,
FAM222A, FAM3B, FAM43B, FAM47E-STBD1, FAM78A, FAM78B, FAM81A, FANK1, FBLIM1, FBLL1, FBN2, FBN3, FBP1, FBXL15, FBXL21P, FBXO32, FBXO39, FBXO40, FBXO41, FCGR1CP, FCN2, FERD3L, FEZF1, FEZF2, FFAR3,
FFAR4, FGD3, FGF10, FGF11, FGF13, FGF14, FGF17, FGF19, FGF20, FGF23, FGF9, FGFBP2, FGFR2, FGFR3, FGFR4, FGR, FHAD1, FHIP1A, FHIT, FHL5, FIBCD1, FIGLA, FLJ16779, FLJ22184, FLJ32063,
FLJ36000, FLJ36777, FLJ43390, FLJ44511, FLJ45983, FLRT2, FLT1, FLT3, FLT4, FMN2, FMNL1, FMO6P, FNBP1L, FNDC1, FNDC4, FNDC5, FNDC9, FOLR2, FOXA2, FOXA3, FOXB1, FOXB2, FOXD3, FOXD4, FOXD4L5,
FOXE1, FOXE3, FOXH1, FOXI2, FOXI3, FOXJ1, FOXL2, FOXL2NB, FOXN4, FOXP2, FOXQ1, FRAS1, FRAT2, FREM1, FREM2, FREM3, FRG1BP, FRMD3, FRMD4A, FRMD4B, FRMD7, FRMPD1, FRMPD2, FRRS1L, FSCN2,
FSTL4, FUCA1, FUT2, FUT3, FUT6, FXYD3, FXYD7, FZD10, FZD10-AS1, G0S2, G6PC1, GAB3, GABRA2, GABRA4, GABRA5, GABRB1, GABRB2, GABRG3, GABRQ, GAD1, GAD2, GADD45G, GADL1, GAL, GAL3ST1,
GAL3ST2, GAL3ST3, GALNT12, GALNT14, GALNT17, GALNT3, GALP, GALR1, GALR2, GALR3, GAPDHS, GAREM2, GAS2, GAS7, GASK1A, GATA4, GATA5, GATA6, GATM, GBGT1, GBX1, GBX2, GCGR, GCKR, GCM2,
GCOM1, GDAP1L1, GDF1, GDF10, GDF15, GDF7, GDPD5, GFI1, GFI1B, GFOD3P, GFPT2, GFRA1, GFRA2, GFRA3, GGTA1P, GHRH, GHSR, GIMAP8, GINS2, GIPC2, GIPC3, GIPR, GJA3, GJA8, GJB2,
GJB3, GJB6, GJC3, GJD2, GJD4, GLB1L2, GLB1L3, GLDC, GLDN, GLP1R, GLS2, GLYAT, GMNC, GNA14, GNAO1, GNAO1-AS1, GNAS, GNAT1, GNAZ, GNG13, GNG4, GNG7, GNG8, GOLGA7B, GOLM1,
GOLT1A, GOT1, GOT1L1, GPAT3, GPC2, GPC3, GPC4, GPC5, GPM6A, GPM6B, GPR119, GPR12, GPR149, GPR15, GPR156, GPR158, GPR160, GPR162, GPR179, GPR25, GPR37, GPR37L1, GPR4, GPR50, GPR61,
GPR62, GPR63, GPR68, GPR83, GPR88, GPRC5B, GPRC5C, GPRIN2, GPRIN3, GPX3, GPX5, GRB7, GREB1, GREB1L, GREM1, GRHL1, GRHL2, GRHL3, GRIA1, GRIA2, GRIA3, GRID1, GRID2, GRIK1, GRIK3,
GRIK5, GRIN1, GRIN2A, GRIN2B, GRIN2C, GRIN2D, GRIN3A, GRIN3B, GRIP1, GRK3, GRM2, GRM3, GRM8, GRTP1, GSC, GSC2, GSDMA, GSG1L, GSTM3, GSX1, GSX2, GUCY1A1, GUCY1A2, GUCY2D, GUCY2EP,
GUCY2F, H1-7, H3C6, HAAO, HAMP, HAND1, HAND2, HAND2-AS1, HAP1, HAPLN3, HAPLN4, HAS1, HAS3, HBA1, HBA2, HBM, HBQ1, HCAR1, HCG4, HCK, HCN1, HCN2, HCRTR1, HCRTR2, HDAC5,
HDAC9, HDC, HECW1, HEPACAM2, HERC5, HES2, HES3, HES5, HEY2, HHEX, HHIP, HID1, HIF3A, HIPK4, HJV, HK1, HLA-L, HLF, HMCN1, HMGCS2, HMX2, HMX3, HNF1A-AS1, HNF1B, HNRNPA3P1,
HOMER1, HOMER2, HOOK1, HOPX, HOXA11, HOXA11-AS, HOXA3, HOXB8, HOXD1, HOXD8, HPCA, HPGD, HPR, HPSE, HPSE2, HRC, HRH2, HRH3, HRK, HS3ST1, HS3ST2, HS3ST6, HSD11B1L, HSD11B2, HSF4,
HSPA12B, HSPA2, HSPA4L, HSPA6, HSPB2, HSPB2-C11orf52, HTR1B, HTR1E, HTR2C, HTR3B, HTR3C, HTR5A, HTR6, HTR7, HUNK, ICA1, ICAM1, IFITM5, IFNA16, IFNA2, IFNA22P, IFNA5, IFNA6, IFNB1, IFNLR1,
IFNW1, IGDCC3, IGF2, IGF2-AS, IGF2BP3, IGFBP2, IGFBP3, IGFBPL1, IGFL3, IGSF1, IGSF21, IGSF3, IHH, IKZF1, IKZF3, IL10RA, IL12RB2, IL17A, IL17C, IL17RB, IL17REL, IL1R2, IL1RAPL2, IL21, IL21R,
IL22, IL23R, IL27RA, IL31, IL36G, IL5, IL5RA, IL6R, IL7, ILDR1, ILDR2, INA, INAVA, INHA, INPP4B, INPP5J, INSL4, INSL5, INSM1, INSM2, INSRR, INSYN1, INTS4P1, IQCF5, IQGAP2,
IQGAP3, IRF4, IRF5, IRF8, IRGC, IRS4, IRX2, IRX2-DT, IRX3, IRX5, ISL1, ISM1, ISM2, ITGA8, ITGA9, ITGAL, ITGAM, ITGB4, ITIH5, ITM2B, ITPKA, ITPRIPL1, JADE3, JAG2, JAKMIP1,
JAKMIP2, JHY, JPH1, JPH3, JPH4, JUP, KAAG1, KANK1, KANK3, KANK4, KATNAL2, KAZN, KBTBD11, KCNA1, KCNA3, KCNA6, KCNA7, KCNB2, KCNC1, KCNC2, KCNC3, KCNC4, KCND2, KCND3, KCNG3,
KCNG4, KCNH1, KCNH3, KCNH4, KCNH8, KCNIP4, KCNJ2, KCNJ2-AS1, KCNJ4, KCNJ6, KCNK10, KCNK13, KCNK15, KCNK17, KCNK3, KCNK4, KCNK5, KCNK6, KCNMB1, KCNMB2, KCNMB4, KCNN1, KCNN2, KCNN3, KCNQ1DN,
KCNQ3, KCNS2, KCNS3, KCP, KCTD8, KDF1, KDR, KIAA0040, KIAA1210, KIAA1217, KIAA1549, KIF12, KIF19, KIF25, KIF26A, KIF5A, KIF5C, KIRREL2, KISS1R, KIT, KL, KLB, KLC3, KLF1, KLF5,
KLHDC7B, KLHDC8A, KLHL14, KLHL32, KLHL35, KLK10, KLK4, KLRG2, KNCN, KNDC1, KPLCE, KRABD1, KREMEN2, KRT18P55, KRT20, KRT222, KRT28, KRT35, KRT7, KRT76, KRT83, KRTAP10-2, KRTAP10-6, KRTAP5-2, KRTAP5-3,
KRTAP9-1, KSR2, L3MBTL1, L3MBTL4, LAD1, LAMA1, LAMA3, LAMP5, LARGE2, LAX1, LBX1, LCE1B, LCE6A, LCN10, LCN15, LCNL1, LDHAL6A, LDLRAD4, LEF1, LEMD1, LFNG, LGALS12, LGALS2, LGI1, LGI2,
LGI3, LGI4, LGR5, LGR6, LHFPL3, LHFPL4, LHX1, LHX3, LHX5, LHX6, LHX8, LHX9, LILRA6, LILRB2, LILRB5, LIMCH1, LIN28A, LIN28B, LINC00028, LINC00029, LINC00092, LINC00242, LINC00261, LINC00272, LINC00273,
LINC00466, LINC00596, LINC00612, LINC01548, LINC01551, LINC01558, LINC01621, LINC02381, LINC03103, LINGO1, LINGO3, LIPG, LKAAEAR1, LLGL2, LMF1, LMNTD2, LMOD3, LMTK1, LMTK3, LMX1A, LMX1B, LOC100128239, LOC100128264, LOC100128292, LOC100128338,
LOC100128531, LOC100128811, LOC100128977, LOC100129534, LOC100129620, LOC100129662, LOC100130015, LOC100130093, LOC100130148, LOC100130231, LOC100130298, LOC100130992, LOC100131176, LOC100131320, LOC100131366, LOC100132215, LOC100132781, LOC100144597, LOC100144602, LOC100190938, LOC100192378, LOC100192426, LOC100271832, LOC100286979, LOC100287482,
LOC100287718, LOC100287814, LOC100288524, LOC100288748, LOC100294362, LOC100500773, LOC100505483, LOC100505746, LOC100505875, LOC100506035, LOC100506409, LOC100506779, LOC100507003, LOC100507043, LOC100507050, LOC100507064, LOC100507421, LOC100507443, LOC100507588, LOC127841, LOC144571, LOC145216, LOC145663, LOC145845, LOC149086,
LOC150185, LOC151174, LOC153469, LOC154860, LOC157381, LOC157627, LOC200726, LOC201477, LOC253962, LOC254099, LOC255167, LOC255411, LOC283038, LOC283392, LOC283688, LOC283710, LOC283856, LOC283888, LOC284395, LOC284551, LOC284648, LOC284801, LOC285484, LOC285547, LOC285548
